Organism: Mus musculus
Source: MSigDB 2026.2.Mm, Mammalian Phenotype Ontology

Members (40):
- Son (Son DNA binding protein)
- Bcl2l11 (BCL2 like 11)
- Bcl3 (B cell leukemia/lymphoma 3)
- Fas (Fas cell surface death receptor)
- Gapt (Grb2-binding adaptor, transmembrane)
- Cyld (CYLD lysine 63 deubiquitinase)
- Dlk1 (delta like non-canonical Notch ligand 1)
- Prkcd (protein kinase C, delta)
- Eps15 (EGFR pathway substrate 15)
- Traf3ip2 (TRAF3 interacting protein 2)
- Sh3bp2 (SH3-domain binding protein 2)
- Myoz1 (myozenin 1)
- Fli1 (Fli1 proto-oncogene, ETS transcription factor)
- Cd72 (CD72 antigen)
- Pik3cd (phosphatidylinositol-4,5-bisphosphate 3-kinase catalytic subunit delta)
- Card11 (caspase recruitment domain family, member 11)
- Ighm (immunoglobulin heavy constant mu)
- Zc3h12c (zinc finger CCCH type containing 12C)
- Wbp1l (WW domain binding protein 1 like)
- Nfkbib (nuclear factor of kappa light polypeptide gene enhancer in B cells inhibitor, beta)
- Kdelr1 (KDEL (Lys-Asp-Glu-Leu) endoplasmic reticulum protein retention receptor 1)
- Siglec1 (sialic acid binding Ig-like lectin 1, sialoadhesin)
- Irf8 (interferon regulatory factor 8)
- Tlr8 (toll-like receptor 8)
- Tlr7 (toll-like receptor 7)
- Apoe (apolipoprotein E)
- Pld4 (phospholipase D family member 4)
- Cd79b (CD79B antigen)
- Lair1 (leukocyte-associated Ig-like receptor 1)
- Tnfrsf13b (tumor necrosis factor receptor superfamily, member 13b)
- Pdia6 (protein disulfide isomerase associated 6)
- Rgs1 (regulator of G-protein signaling 1)
- Aire (autoimmune regulator)
- Dph6 (diphthamine biosynthesis 6)
- Adgrg3 (adhesion G protein-coupled receptor G3)
- Magt1 (magnesium transporter 1)
- Ptprj (protein tyrosine phosphatase receptor type J)
- Birc3 (baculoviral IAP repeat-containing 3)
- Cr2 (complement receptor 2)
- Tbrg1 (transforming growth factor beta regulated gene 1)

Gene set: MP_INCREASED_MARGINAL_ZONE_B_CELL_NUMBER
greater number of CD23-negative, CD21-positive B cells of the marginal zone of the spleen expressing a B cell receptor usually reactive to bacterial cell wall components or senescent self components such as oxidized-LDL
Exact source: MP:0008181
